Organism: Rattus norvegicus
Source: Reactome, Enrichment Map gene sets
Note: members projected from human orthologs

Genes (21):
Oprm1 Gnb1 Pdyn Gnb3 Gng7 Gng8 Gna15 Gng11 Gnaq Gng10-ps1 Gna11 Gnb2 Pomc Gng5 Gna14 Gnb5 Gnb4 Gngt1 Gng4 Gng3 Gng12

Pathway: G-protein activation
Identifier: R-RNO-202040.1
